Organism: Saccharomyces cerevisiae S288C
Source: Gene Ontology annotations
Aspect: biological process
Evidence codes: IEA electronic annotation

Genes annotated directly: involved in, IEA (7):
ATG22, AVT2, AVT3, AVT4, ERS1, MUP1, MUP3

Further genes annotated to more specific terms (20):
HIP1 AVT7 VBA5 YPQ1 YPQ2 YCT1 VSB1 BAP2 ODC2 YMC2 AGC1 CAN1 YHC3 AVT1 AVT6 ORT1 AVT5 RTC2 ODC1 YMC1

GO term: L-alpha-amino acid transmembrane transport
The directed movement of L-alpha-amino acid across a membrane by means of some agent such as a transporter or a pore.
Identifier: GO:1902475
Parent terms: is a amino acid transmembrane transport; is a L-amino acid transport; is a carboxylic acid transmembrane transport
Child terms with annotated genes: L-glutamate transmembrane transport (6); L-aspartate transmembrane transport (4); L-histidine transmembrane transport (6); L-ornithine transmembrane transport (3); L-lysine transmembrane transport (6); L-cysteine transmembrane transport (1); L-leucine import across plasma membrane (1); L-arginine transmembrane transport (7)
